# Friedreich ataxia

Organism: Rattus norvegicus
Source: Alliance of Genome Resources disease annotations
Evidence codes: IEA electronic annotation

An autosomal recessive disease, usually of childhood onset, characterized pathologically by degeneration of the spinocerebellar tracts, posterior columns, and to a lesser extent the corticospinal tracts. Clinical manifestations include GAIT ATAXIA, pes cavus, speech impairment, lateral curvature of spine, rhythmic head tremor, kyphoscoliosis, congestive heart failure (secondary to a cardiomyopathy), and lower extremity weakness. Most forms of this condition are associated with a mutation in a gene on chromosome 9, at band q13, which codes for the mitochondrial protein frataxin. (From Adams et al., Principles of Neurology, 6th ed, p1081; N Engl J Med 1996 Oct 17;335(16):1169-75) The severity of Friedreich ataxia associated with expansion of GAA repeats in the first intron of the frataxin gene correlates with the number of trinucleotide repeats. (From Durr et al, N Engl J Med 1996 Oct 17;335(16):1169-75)

Associated genes (4):
- Fxn (frataxin): implicated via orthology, IEA based on FXN (Hsa), Fxn (Mmu), YFH1 (Sce), fh (Dme), frh-1 (Cel); IEA based on FXN (Hsa)
- Agtr1a (angiotensin II receptor, type 1a): implicated via orthology, IEA based on AGTR1 (Hsa)
- Agtr1b (angiotensin II receptor, type 1b): implicated via orthology, IEA based on AGTR1 (Hsa)
- mt-Nd1 (NADH dehydrogenase 1, mitochondrial): implicated via orthology, IEA based on MT-ND1 (Hsa)

Identifier: DOID:12705
Synonyms: Friedreich's Ataxia; Friedreich's Disease; Friedreich's Familial Ataxia; Friedreich's Hereditary Ataxia; Friedreich's hereditary ataxias; Friedreich's hereditary spinal ataxia
Parent terms: is a autosomal recessive cerebellar ataxia; is a mitochondrial metabolism disease; is a primary cerebellar degeneration
Child terms with annotated genes: Friedreich ataxia 1 (1)
